Organism: Mus musculus
Source: DoRothEA, low-confidence levels D and E
Confidence scale: A (highest, curated) to E (lowest, predicted from motifs or co-expression)

Confidence E, negative mode of regulation (3):
Arf1, Cdkn1a, Trp53

Confidence E, positive mode of regulation (317):
1110004F10Rik, 1110059G10Rik, 1700066M21Rik, 4833439L19Rik, 6030458C11Rik, Abhd13, Abhd17b, Acbd3, Akirin1, Ankrd12, Ap1ar, Api5, Aprt, Arf6, Arl13b, Arl2bp, Arl5a, Asnsd1, Asxl2, Atmin, Atxn1l, Azin1, Bag5, BC005624, Bcas2,
Bcl10, Bcl2, Bloc1s6, Bmpr2, Bnip2, Brd7, Brms1l, Btbd1, Camsap2, Caprin1, Cbll1, Ccdc117, Ccdc126, Ccdc47, Ccdc59, Ccser2, Cdc42se2, Cdc50a, Cdc5l, Cdc73, Cdkn2aip, Cdv3, Cebpz, Cep20, Cfap97,
Champ1, Chd4, Chmp2b, Chmp3, Chrac1, Cmpk1, Cmtm6, Cnbp, Cnot7, Cops2, Coq10b, Crk, Csde1, Cul1, Cul3, Dazap2, Ddx18, Ddx50, Dek, Desi2, Dnajc21, Dnajc3, Dnajc8, Dnttip2, Ebag9,
Efcab14, Eid1, Eif3a, Eif3e, Eif3h, Eif3j1, Eif3j2, Eif3l, Eif3m, Eif4g2, Eif5, Elavl1, Elf1, Etf1, Ets1, Etv3, Exoc8, Fam168b, Fam20b, Fbxo28, Fbxo5, Fyttd1, G3bp2, Ggps1, Ginm1,
Gna13, Golga7, Golm2, Golph3, Hapstr1, Haus2, Herpud2, Hipk1, Hnrnpa0, Hnrnpf, Hnrnpk, Hnrnpll, Hnrnpul1, Hs2st1, Ice1, Ifnar1, Ing1, Inha, Ipo5, Ipo7, Jak1, Kbtbd2, Kcmf1, Kdsr, Khdrbs1,
Klf11, Klf3, Klhl15, Klhl8, Kpna4, Krr1, Ktn1, Lamtor3, Lmbrd1, Lsm14a, Lysmd3, Mb21d2, Mcmbp, Mdm2, Mecp2, Med1, Med21, Mex3c, Mims2, Mmgt1, Mob1a, Mphosph10, Mrfap1, Mtdh, Mtpn,
Naf1, Nap1l5, Ncbp2, Ndufaf4, Nfatc3, Nfkb1, Ngrn, Nscme3l, Nudt21, Nup54, Pabir1, Paip1, Pak2, Pcgf5, Pcnp, Pdzd8, Pgrmc1, Pgrmc2, Phax, Phf20, Piga, Plekha3, Pnpla8, Pogk, Ppig,
Ppp1r15b, Ppp1r8, Ppp2ca, Ppp2cb, Ppp2r5c, Ppp6c, Prdm4, Prelid3b, Prkar1a, Prkd3, Prnp, Ptp4a2, Ptpn11, Purb, Rab2a, Rab5a, Rac1, Ranbp2, Rbm15, Rbm15b, Rbm27, Rbm8a, Rbm8a2, Rbmx, Rbmxl1,
Reep5, Rela, Rfc1, Rnf11, Rnf138, Rnf138rt1, Rnf139, Rnf2, Rnf6, Rps6ka3, Rrm2b, Rsbn1, Rsl24d1, Rtf1, Rwdd1, Rybp, Sav1, Scamp1, Sde2, Sec62, Sephs2, Septin2, Serbp1, Serinc1, Set,
Setd2, Setd3, Sgms1, Sgpp1, Sh3glb1, Shoc2, Sin3a, Sirt1, Slain2, Slbp, Slc39a6, Slc72a1, Slk, Slu7, Smim15, Smndc1, Smurf2, Snw1, Snx25, Sowahc, Sp3, Spart, Spire1, Spred2, Spty2d1,
Srp72, St13, Stag2, Stau1, Sumo2, Suz12, Syncrip, Sypl1, Tab2, Tada2b, Taf7, Tcea1, Tcf20, Terf2, Tex2, Tfam, Tgif2, Tm9sf3, Tmed5, Tmem123, Tmem167b, Tmem248, Tmem38b, Tomm20, Tomm70a,
Topors, Tor1a, Tor1aip1, Trp53bp2, Twsg1, Uba2, Ube2g1, Ube2j1, Ube2q2, Ubr7, Ubxn4, Uri1, Usp1, Usp38, Usp39, Utp23, Vamp3, Vps26a, Wapl, Wdr82, Wtap, Yes1, Yme1l1, Ythdf3, Ywhag,
Ywhaz, Yy1, Zbtb11, Zbtb24, Zbtb33, Zbtb35, Zcchc3, Zfp1, Zfp146, Zfp281, Zfp398, Zfp639, Zfp770, Zfp800, Zfp91, Zfp957, Zmynd11

Transcription factor: Zbtb2 (zinc finger and BTB domain containing 2)
